Organism: Homo sapiens
Source: KEA3, Cheng.PPI library
Content: binding partners compiled by Cheng and colleagues

Interacting proteins (15):
- BAK1 (BCL2 antagonist/killer 1)
- BAX (BCL2 associated X, apoptosis regulator)
- COPS5 (COP9 signalosome subunit 5)
- DERL1 (derlin 1)
- DERL3 (derlin 3)
- HSP90AA1 (heat shock protein 90 alpha family class A member 1)
- HSPA5 (heat shock protein family A (Hsp70) member 5)
- MAP3K5 (mitogen-activated protein kinase kinase kinase 5)
- PSEN1 (presenilin 1)
- SEL1L (SEL1L adaptor subunit of SYVN1 ubiquitin ligase)
- SYVN1 (synoviolin 1)
- TAOK3 (TAO kinase 3)
- TNFRSF1A (TNF receptor superfamily member 1A)
- TRAF2 (TNF receptor associated factor 2)
- USP14 (ubiquitin specific peptidase 14)

Kinase: ERN1 (endoplasmic reticulum to nucleus signaling 1)
